# autosomal recessive spinocerebellar ataxia 25

Organism: Mus musculus
Source: Alliance of Genome Resources disease annotations
Evidence codes: IEA electronic annotation

An autosomal recessive cerebellar ataxia that has material basis in homozygous mutation in the ATG5 gene on chromosome 6q21.

Associated genes (1):
- Atg5 (autophagy related 5): implicated via orthology, IEA based on ATG5 (Hsa), ATG5 (Sce)

Identifier: DOID:0080259
Synonyms: SCAR25
Parent terms: is a autosomal recessive cerebellar ataxia
